Set: TG(16:1(9Z)/18:1(11Z)/20:1(11Z))
Species: Homo sapiens
Database: Harmonizome dataset HMDB Metabolites of Enzymes
Link: http://www.hmdb.ca/metabolites/HMDB48614
Set type: metabolite
Association: protein-metabolite associations by manual literature curation
Measurement: association by literature curation

Genes (34):
APOA1 APOA4 APOA5 APOB APOC3 APOE CD36 CEL CES1 CETP CPT1A CPT1B CPT2 DGAT1 DGAT2 LIPA LIPC LIPE LIPF LIPG LPL MGLL MOGAT1 MOGAT2 MOGAT3
MTTP P4HB PLB1 PNLIP PNLIPRP1 PNLIPRP2 PNPLA3 PNPLA4 SLC27A1
